Disease: Short stature-onychodysplasia-facial dysmorphism-hypotrichosis syndrome
Species: Homo sapiens
Database: Orphanet rare diseases and associated genes
Description: A rare, genetic, primary bone dysplasia disorder characterized by severe pre- and post-natal short stature, facial dysmorphism (incl.dolicocephaly, long triangular face, tall forehead, down-slanting palpebral fissures, prominent nose, long philtrum, small ears), early-onset or postpubertal sparse, short hair and hypoplastic fingernails. Small hands with tapering fingers, bracydactyly and fifth-finger clinodactyly, as well as a high-pitched voice are also associated.
Identifier: ORPHA:314394
Parent terms: is a Slender bone dysplasia; is a Ciliopathy

Associated genes (1):
- POC1A (POC1 centriolar protein A): disease-causing germline mutation(s), PMID:22840363 PMID:22840364
